AK9 (Homo sapiens): relations recorded in MSigDB transcription factor motif sets

AK9 has its expression controlled by CUX1; GATA1; LEF1; MYOD1; NKX2-1; RXRA; TCF3.